Organism: Homo sapiens
Source: Gene Ontology annotations
Aspect: molecular function
Evidence codes: EXP inferred from experiment; IDA direct assay; IEA electronic annotation; TAS traceable author statement

Genes annotated directly (1):
- EPM2A: enables, EXP PMID:16901901; IDA PMID:25538239; TAS; IEA

Further genes annotated to more specific terms (12):
PFKFB4, PFKFB3, G6PC1, G6PC2, TIGAR, IMPA2, IMPA1, PFKFB1, G6PC3, FBP2, FBP1, PFKFB2

GO term: carbohydrate phosphatase activity
Catalysis of the reaction: carbohydrate phosphate + H2O = carbohydrate + phosphate.
Identifier: GO:0019203
Parent terms: is a phosphatase activity
Child terms with annotated genes: sugar-phosphatase activity (12)
